Organism: Aspergillus nidulans FGSC A4
Source: Gene Ontology annotations
Aspect: cellular component
Evidence codes: IBA biological aspect of ancestor; IEA electronic annotation

Genes annotated directly: part of, IBA; IEA (8):
ANIA_00381, ANIA_01851, ANIA_01904, ANIA_02149, ANIA_02918, ANIA_03070, ANIA_03134, ANIA_05713

GO term: chaperonin-containing T-complex
A multisubunit ring-shaped complex that mediates protein folding in the cytosol without a cofactor.
Identifier: GO:0005832
Synonyms: CCT particle; TriC
Parent terms: is a protein folding chaperone complex; part of cytosol
